Exocrine Pancreatic Insufficiency, Dyserythropoietic Anemia, and Calvarial Hyperostosis
Rattus norvegicus, Rat Genome Database disease ontology annotations

Identifier: DOID:9005288
Synonyms: COX4I2-RELATED CONDITION; Pancreatic insufficiency-anemia-hyperostosis syndrome
Parent terms: is a exocrine pancreatic insufficiency; is a congenital dyserythropoietic anemia; is a Calvarial Hyperostosis
Evidence codes: ISO sequence orthology

Genes annotated directly (1):
- Cox4i2 (cytochrome c oxidase subunit 4i2): ISO from CTD; ISO from OMIM; ISO PMID:19268275; 1 more
